DGIdb Drug Targets 2026
Organism: Homo sapiens
Source: Harmonizome
Sets of proteins targeted by drugs by data aggregation

BENDAMUSTINE: CD69, ATM, TP53
MRS5980: ADORA3
NIFUROXAZIDE: MITF, NPSR1, ALDH1A1, IDH1, MAPT, NFE2L2
CP-724714: ERBB2
RAS INHIBITOR: E2F1, BIRC5, PIK3CG, PIK3CA
VPS34-IN-1: PIK3C3
MECLIZINE DIHCL: BAZ2B, KDM4A, GMNN
ALANOSINE: ADSS2, MTAP
NILE RED: GPR55, BRCA1, NPC1, RAB9A, ATAD5
ITOPRIDE: FMO3, ACHE, DRD2
D6808: MET
ABM-1310: BRAF
T-KININ: BDKRB1
CRIDANIMOD: HSPB1, JUN, GMNN, AR
CGS 21680: ADORA2A, ADORA2B, ADORA1, ADORA3, DRD1
UNC4203: MERTK, TYRO3, AXL, FLT3
PRUNETIN: ALDH2
  A hydroxyisoflavone that is genistein in which the hydroxy group at position 7 is replaced by a methoxy group. (Chemical Entities of Biological Interest Ontology, CHEBI_8600)
LUMASIRAN: AGXT
NPC 18565: BDKRB2, BDKRB1
PRALIDOXIME CHLORIDE: ACHE
AZD4320: BCL2L1, BCL2
DBRD9-A: BRD9
ROLAPITANT: TACR1
KUSHENOL A: BACE1
TIZATERKIB: MAP2K1, MAPK1, KRAS, NRAS, BRAF
ZIRALIMUMAB: BSG
FICERAFUSP ALFA: BRAF
HEXYLRESORCINOL: USP1, NFE2L2, CYP3A4, AR
CEFMETAZOLE: ABCC3, ABCC4, ABCC2
OBLIMERSEN: BCL2
